Organism: Homo sapiens
Source: Enrichr library Rare Diseases AutoRIF Gene Lists
Set type: genes associated with a disease
Resource: https://amp.pharm.mssm.edu/geneshot/

Genes (103):
SOST, DAP, FGF23, POLE, ANKH, CBLIF, CD36, NSF, ALPI, PNPO, ALPL, RYR2, EDA, CYP27B1, FGFR3, CAST, PDXP, DSPP, CFP, HAL, EGF, C5, MYBPC1, PLS3, CTNS,
GAN, GPI, HFE, CIC, LOX, ENAM, REN, CD59, VDR, S1PR3, NOD2, SHOX, MSX1, MMUT, CAD, LUM, MEMO1, PANX1, PTGS2, PHOSPHO1, DMP1, VIT, EDAR, MEPE, ARX,
FGF2, TLE5, HP, TRIO, DLX3, EFS, TWIST1, MSC, NLRP3, KLK4, ALPP, ACVR1, NMS, HPR, MMP20, TYR, ERBB2, AXIN2, SRI, ALDH7A1, AMELX, OSCAR, CD4, MAL, CYP24A1,
COL1A1, PTH1R, CTSK, PHEX, CD2, ATP7B, LRP5, BAX, MAP2, PTH, PIGV, BCR, NT5E, TNF, BAD, RYR3, RYR1, SOX9, PIGT, CPTP, PAX9, CA2, RUNX2, EDARADD, COL1A2,
POLL, ENPP1, SPP1

Gene set: Hypophosphatasia
